# Familial porencephaly

Organism: Homo sapiens
Source: Enrichr library Rare Diseases AutoRIF ARCHS4 Predictions
Set type: genes associated with a disease
Resource: https://amp.pharm.mssm.edu/geneshot/

Genes (200):
APOA5, AKR1C4, ABCG5, ALB, GLTPD2, TMT1A, MST1, PC, DNAJB2, FGA, TJP2, PTGDS, MYRF, AMBP, F11, F5, ADH6, TDO2, CFHR5, ORM1, HPD, C6, NR1I2, DAB2IP, F9,
PROC, SLC12A4, ACSM5, SERPINA1, C8B, CFI, SERPINA4, F12, FMO5, APOC4-APOC2, MAOB, MBL2, ITIH1, ITIH4, TP53INP2, PLG, OGDHL, BHMT2, PLGLB2, PPP6R2, ADH1A, CYP4A22, CYP4F2, SPTAN1, RP5-966M1.6,
CYP2E1, CLSTN3, RTKN, AGXT2, SLC25A47, AGFG2, PCSK6, ARHGEF10L, MINK1, ATN1, GYS2, MLXIPL, KNG1, H6PD, SLC22A7, CFHR2, CDC42BPB, SLC38A3, HRG, ALDH4A1, BOK, F2, PCYT2, AGXT, BCL2L2,
ACSM2A, CYP8B1, DPYS, FTCD, EHHADH, TMPRSS6, SLCO1B1, CFB, F7, FGB, IGSF8, OTC, APOC1, RRBP1, HSD17B6, HPX, SPTBN1, HPR, CDC42EP1, A1CF, ACAP3, MTND4P20, SERPINC1, ABCA2, APOH,
TBC1D9B, MAT1A, ETNPPL, SEC16B, HGD, TMEM63B, C2orf72, ARG1, ACSM2B, SBF1, SLC22A1, A2M, ABCB4, C4A, INHBC, ANG, UGT1A4, ACOT12, MASP2, CYP2C8, VTN, CYP2C9, C3, ORM2, SERPIND1,
CD81, BAAT, TAOK2, SLC10A1, HYAL1, GBP7, ATRN, ABCG8, C4B, MAG, RGN, CYP2C18, MST1P2, F13B, UGT1A3, NDST1, ASGR2, ACOX2, HNF4A, C2, ITIH2, UGT2B10, APOC3, TF, AGPAT3,
HPN, C3P1, SAA4, ANGPTL3, COL18A1, CYP2D6, ASGR1, G6PC1, PON1, TAT, GLUD1, C9, HABP2, ITIH3, PRODH2, INF2, PAH, EPHX1, HGFAC, SLC28A1, SERPINA7, SELENOP, RBP4, ZC3H7B, CPB2,
SERPINF2, CDK18, RP4-608O15.3, SLC39A14, SLC2A2, C8A, FGG, FGL1, HAO1, MTSS2, AFM, NUCB1, AOX1, CFH, UGT2B4, CYP4A11, GJB1, CYP2A6, UGT2B7, TSPAN9, APOC2, AGT, APOA2, C4BPA, C5
